Organism: Xenopus laevis
Source: Alliance of Genome Resources disease annotations
Evidence codes: IEA electronic annotation

Associated genes (1):
- enpp1.L (ectonucleotide pyrophosphatase/phosphodiesterase 1 L homeolog): implicated via orthology, IEA based on ENPP1 (Hsa)

Disease: abdominal obesity-metabolic syndrome 1
An abdominal obesity-metabolic syndrome characterized by insulin resistance and hyperinsulinemia, dyslipidemia, essential hypertension, abdominal obesity, glucose intolerance or noninsulin-dependent diabetes mellitus and an increased risk of cardiovascular events.
Identifier: DOID:14221
Synonyms: AOMS1; dysmetabolic syndrome X; metabolic syndrome X
Parent terms: is a abdominal obesity-metabolic syndrome
